# arsenite transmembrane transporter activity

Organism: Dictyostelium discoideum
Source: Gene Ontology annotations
Aspect: molecular function
Evidence codes: IEA electronic annotation

Enables the transfer of arsenite from one side of a membrane to the other.

Genes annotated directly (1):
- arsB (arsenite transport subunit B): enables, IEA

Identifier: GO:0015105
Parent terms: is a transmembrane transporter activity
